ABarpaaa
Caenorhabditis elegans, WormBase anatomy annotations

embryonic cell

Identifier: WBbt:0006398
Parent terms: is a embryonic cell

Genes expressed here (6):
- ceh-37 (Homeobox domain-containing protein;Homeobox protein ceh-37): WBPaper00046864
- egl-18 (Putative transcription factor egl-18): WBPaper00004833 | enriched, WBPaper00061340
- elt-6 (Transcription factor elt-6): WBPaper00040986; WBPaper00004833
- hcp-3 (Histone H3-like centromeric protein hcp-3): uncertain, WBPaper00005281
- hlh-2 (Helix-loop-helix protein hlh-2): WBPaper00002826 | enriched, WBPaper00061340
- madf-10 (MADF domain-containing protein): WBPaper00040986 | enriched, WBPaper00061340

Genes expressed here: WBPaper00040986 (41):
- aptf-4 (Transcription factor aptf-4)
- attf-2 (AT hook Transcription Factor family)
- B0310.2 (C2H2-type domain-containing protein;Putative zinc finger protein B0310.2)
- C25D7.10 (TPT domain-containing protein)
- C50F7.5 (Basic proline-rich protein)
- cdc-5L (Cell division cycle 5-like protein)
- ceh-21 (Homeobox protein ceh-21)
- ceh-32 (Homeobox protein ceh-32)
- cnd-1 (Neurogenic differentiation factor 1)
- dhhc-10 (Palmitoyltransferase)
- die-1 (C2H2-type domain-containing protein)
- dpl-1 (Transcription factor dpl-1)
- eef-1A.1 (Elongation factor 1-alpha)
- egl-27 (Egg-laying defective protein 27;GATA-type domain-containing protein)
- eor-1 (C2H2-type domain-containing protein;Zinc finger protein)
- F16B12.6 (DUF7747 domain-containing protein)
- fkh-4 (Forkhead box protein fkh-4)
- hmg-1.2 (High mobility group protein 1.2)
- isw-1 (Chromatin-remodeling complex ATPase chain isw-1)
- lin-1 (ETS domain-containing protein)
- lin-13 (Zinc finger protein lin-13)
- lsy-27 (Zinc finger protein lsy-27)
- mep-1 (MOG interacting and ectopic P-granules protein 1)
- mml-1 (BHLH domain-containing protein;Protein WBSCR14 homolog)
- moe-3 (CCCH-type zinc finger protein moe-3)
- myrf-2 (Myelin regulatory factor homolog 2, N-terminal)
- nfyb-1 (Nuclear transcription factor Y subunit nfyb-1)
- nhr-2 (Nuclear hormone receptor family member nhr-2)
- R144.3 (C2H2-type domain-containing protein)
- sdc-2 (Sex determination and dosage compensation protein sdc-2)
- sdz-38 (C2H2-type domain-containing protein)
- skr-8 (Skp1-related protein)
- sma-9 (Transcription factor sma-9)
- swsn-7 (ARID domain-containing protein;SWI/SNF chromatin remodeling complex subunit swsn-7)
- T22C8.3 (C2H2-type domain-containing protein)
- tbx-11 (Putative T-box protein 11)
- tbx-37 (T-box protein 37)
- tbx-8 (T-box transcription factor tbx-8)
- tbx-9 (T-box transcription factor tbx-9)
- tlp-1 (Zinc finger protein tlp-1)
- ZK185.1 (C2H2-type domain-containing protein;Coiled-coil domain-containing protein 52)

Genes expressed here: enriched, WBPaper00061340 (297):
ceh-43, T04H1.5, div-1, C23H4.6, nxnr-1, mes-1, B0432.10, tmem-145, Y75B8A.18, rnp-3, ZK1127.12, set-1, Y46G5A.7, Y17G9B.11, B0391.14, his-1, smc-4, cya-1, srlf-31, Y116F11A.1, gfi-3, sas-7, vav-1, sri-67, his-9,
F28H6.8, nhr-11, C06E7.4, Y69A2AR.28, fbxb-74, sem-2, cutl-20, aagr-1, D2096.6, ced-11, Y32F6A.4, fbxb-54, bmk-1, chaf-1, W03G11.4, vab-1, R04A9.9, F26F4.8, ces-2, F53H1.4, B0244.15, F36H5.13, fbxb-63, sprr-1, R05G6.10,
ceh-30, Y77E11A.23, C03F11.2, B0281.5, ctf-18, C33E10.1, C14H10.2, pri-2, skr-21, gmap-1, C17H12.3, Y106G6H.16, cpg-20, tth-1, nlp-61, cutl-16, zmp-5, F40G9.6, T05H10.4, C08F1.10, T26A8.4, ksr-1, ZC373.5, atz-1, Y113G7B.28,
C54D10.9, Y15E3A.5, bath-10, col-99, hcp-1, W04A8.4, C39B5.2, Y82E9BR.1, pab-1, nrfl-1, F26H9.5, T05A7.3, fbxb-10, rpa-2, T24C4.2, Y22D7AL.6, Y82E9BR.17, coh-1, kal-1, C47D12.4, ceh-31, F26F12.3, F36H5.4, mcm-7, his-24,
skpo-1, F40G9.15, air-2, rgs-1, vab-3, C33A11.2, H24K24.2, duxl-1, htz-1, Y52B11A.12, kel-8, pros-1, C47F8.1, ZK816.1, his-31, F21D5.9, ZK643.6, spe-15, bub-1, K07H8.2, tpxl-1, his-57, C50F4.6, ftr-1, cutl-9,
top-2, C05B5.4, igcm-3, B0244.6, rom-5, his-7, fbxb-77, set-26, Y71A12B.15, F53E4.1, sex-1, efhd-1, mff-1, cutl-3, pcn-1, rnst-2, fbxb-101, nhr-25, fbxb-91, Y38H8A.1, lin-12, rgs-7, T28A11.22, F45D11.5, Y46H3C.5,
ZK1053.4, Y37E3.30, K05C4.9, citk-2, C09F9.1, hil-2, her-1, F31D5.6, T28C6.10, lnp-1, Y65A5A.1, R07D5.2, flcn-1, B0285.3, fbxb-66, F23F1.4, his-2, mls-2, zip-7, knl-2, mis-12, btb-6, hmg-6, fbxb-102, fbxc-29,
fbxb-50, rsa-2, Y116F11A.6, T26C12.3, T27A1.2, cutl-24, F14B6.3, prdx-2, C16B8.4, his-5, C54G4.4, cht-1, hot-6, ced-8, zen-4, sas-5, nlp-66, F33H2.3, kbp-2, mix-1, cdl-1, ctf-8, Y45G5AM.7, klp-19, rif-1.1,
F09C8.2, his-6, R04A9.7, mom-5, skpt-1, F07C6.4, T05H4.11, fbxc-36, F53A2.1, fat-4, mif-4, gpx-5, hil-6, gpr-2, ZK1248.19, rnr-2, Y11D7A.3, ptr-22, tbg-1, C17H12.12, his-3, Y54G9A.9, F10E7.1, atf-7, ZK512.1,
inx-2, ham-2, str-162, zeel-1, T05A7.7, slcr-46.1, hil-3, his-32, dbl-1, tir-1, srj-9, T10E9.14, Y71F9AL.7, Y43F4A.1, clec-266, ZK643.2, cav-1, C33G3.4, hcp-4, K02B7.3, F40G9.5, bub-3, msp-76, rfc-1, fbxb-98,
hmg-1.1, smp-1, mcm-3, F59C12.4, Y52B11A.20, sys-1, K12G11.6, ref-2, T20D4.19, pals-5, unc-129, hrpa-1, F54H12.5, D2007.2, scc-1, cdk-4, grd-5, his-38, npr-16, T09B4.5, fbxb-62, Y53F4B.24, F38G1.3, C08B11.9, Y46G5A.8,
fbxb-75, fbxl-2, C32B5.15, cdt-1, cyk-4, sox-2, T28B8.1, lim-7, rnr-1, cyb-1, him-10, cfz-2, cdk-1, lgc-33, efl-3, Y51H7C.15, ztf-29, Y73F8A.22, fbxc-40, F44F1.6, rpa-1, rfc-3
